Sturge-Weber syndrome
Saccharomyces cerevisiae S288C, Alliance of Genome Resources disease annotations

A vascular disease characterized by intracranial vascular anomaly, leptomeningeal angiomatosis, facial cutaneous vascular malformations, and glaucoma that has material basis in somatic mutation in the GNAQ gene on chromosome 9q21.2.

Identifier: DOID:0111563
Synonyms: angiomatosis oculoorbital-thalamic syndrome; encephalofacial angiomatosis; encephalofacial hemangiomatosis syndrome; encephalotrigeminal angiomatosis; fourth phacomatosis; leptomeningeal angiomatosis
Parent terms: is a hemangioma; is a Neurocutaneous Syndromes; is a Angiomatosis
Evidence codes: IEA electronic annotation

Associated genes (2):
- GPA2 (guanine nucleotide-binding protein subunit alpha): implicated via orthology, IEA based on GNAQ (Hsa)
- GPA1 (guanine nucleotide-binding protein subunit alpha): implicated via orthology, IEA based on GNAQ (Hsa)
